herpes simplex
Mus musculus, Alliance of Genome Resources disease annotations

A viral infectious disease that results in formation of lesions, located in mouth, located in face, located in genitalia, or located in hands, has material basis in Human herpesvirus 1 (Simplexvirus humanalpha1) or 2 (Simplexvirus humanalpha2), which are transmitted by direct contact with an active lesion or body fluid of an infected person.

Identifier: DOID:8566
Synonyms: Herpesvirus hominis disease
Parent terms: is a Viral Skin Diseases; is a Herpesviridae Infections
Child terms with annotated genes: herpes simplex virus keratitis (3); genital herpes (2); Herpes Simplex Encephalitis (1); eczema herpeticum (2)
Evidence codes: IEA electronic annotation

Associated genes (11):
- Apoe (apolipoprotein E): implicated via orthology, IEA based on APOE (Hsa)
- Calca (calcitonin/calcitonin-related polypeptide, alpha): implicated via orthology, IEA based on Calca (Rno)
- Calcr (calcitonin receptor): implicated via orthology, IEA based on Calcr (Rno)
- Il33 (interleukin 33): marker via orthology, IEA based on IL33 (Hsa)
- Irf5 (interferon regulatory factor 5): implicated via orthology, IEA based on IRF5 (Hsa)
- Mbl2 (mannose-binding lectin (protein C) 2): implicated via orthology, IEA based on MBL2 (Hsa) | marker via orthology, IEA based on MBL2 (Hsa)
- Rpl30 (ribosomal protein L30): implicated via orthology, IEA based on RPL30 (Hsa)
- Tlr2 (toll-like receptor 2): marker via orthology, IEA based on Tlr2 (Rno)
- Tlr4 (toll-like receptor 4): marker via orthology, IEA based on Tlr4 (Rno)
- Tlr9 (toll-like receptor 9): marker via orthology, IEA based on Tlr9 (Rno)
- Vwf (Von Willebrand factor): implicated via orthology, IEA based on VWF (Hsa)

Further genes annotated to more specific terms (6):
- Ido1 (indoleamine 2,3-dioxygenase 1)
- Ifng (interferon gamma)
- Il1rn (interleukin 1 receptor antagonist)
- Il3 (interleukin 3)
- Stat4 (signal transducer and activator of transcription 4)
- Traf3 (TNF receptor-associated factor 3)
